# osteosarcoma

Organism: Mus musculus
Source: miEAA, MNDR mature

microRNAs (6):
mmu-miR-23a-3p, mmu-miR-34a-5p, mmu-miR-137-3p, mmu-miR-27a-3p, mmu-miR-27a-5p, mmu-miR-144-3p
